Phenotype: abolished inositol hexakisphosphate kinase activity
Species: Schizosaccharomyces pombe
Database: PomBase single-locus phenotype annotations
Description: A molecular function phenotype in which inositol hexakisphosphate kinase activity is absent.
Identifier: FYPO:0006892
Synonyms: inositol hexakisphosphate kinase activity abolished
Parent terms: is a abolished catalytic activity; is a abnormal inositol hexakisphosphate kinase activity

Genes whose perturbation gives this phenotype (1):
- asp1 (inositol hexakisphosphate kinase/inositol pyrophosphate synthase): asp1(1-385)D333A (amino_acid_deletion_and_mutation, Overexpression, Enzyme assay data) PMID:35536002; asp1(1-385)R223A (amino_acid_deletion_and_mutation, Overexpression, Enzyme assay data) PMID:35536002; asp1(1-385)K260A (amino_acid_deletion_and_mutation, Overexpression, Enzyme assay data) PMID:35536002; 3 more
